Organism: Homo sapiens
Source: Harmonizome dataset Allen Brain Atlas Prenatal Human Brain Tissue Gene Expression Profiles
Set type: tissue
Association: gene-tissue associations by differential expression of gene across tissues
Measurement: gene expression by microarray

High expression (1045):
PLD6, CNOT4, LOC728637, AMIGO3, SPACA7, PTH, TAS2R60, POLR1HASP, POMT2, HDGF, RNF157, BPI, MFN2, LGR5, ZFP14, ABCB8, RASGRP4, LOC440311, PHF12, FAM53B, IL24, EGLN1, SLFN12L, HSD3B7, NR2C2,
ZNF726, TEDC1, ADAD1, ARK2C, MUS81, KLF13, NPIPA3, PPP1R12C, SIGLEC12, DGKD, NPIPA5, MUSK, C1orf220, NRG2, HUWE1, ANKLE2, FOXR2, LCE3A, CHAMP1, LOC341378, ZCCHC14, KREMEN1, IVL, LOC100130357, SFTPA1,
LINC00619, HMGA1, RABL6, HNRNPM, FRK, PYGO1, PCAT4, OGDH, MAGEC3, ITPR3, SRSF2, BCL2L14, TARP, DENND4B, PAXIP1-AS2, ZNF662, YLPM1, SLC35E2B, OTUD7B, EPC1, CT47B1, GRAP2, NOP53, MICAL1, SCRIB,
TBC1D16, NPFFR1, ILF3, LOC728470, PANX3, GLYATL1P4, RASSF2, SP9, MAGEB3, FAM225B, ELOVL6, TMC1, ZNF600, LOC441268, INSM1, TRMT10B, SEC14L3, ZC3H7A, SUCO, CSH2, HECA, ZNF91, RBM47, BCAS4, PACS2,
ZNF425, FAM193B, CEP89, RHOBTB2, VTN, SHC3, PGBD3, TSTD2, BNIPL, WDR4, TMEM139, LOC93622, CLEC4E, JPH4, LRRC8C, SAMD1, DND1, MZB1, NPDC1, FBXO41, EBF4, DPP6, C6orf132, RPS8, CRKL,
MAPKAPK2, LDHB, SARM1, PCNT, MKNK2, SEMA4G, ZCWPW1, PRR14L, LOC414300, ARL8A, STAP1, RGS12, FAM167B, ING5, B4GALNT2, HSDL2-AS1, ZNF512B, MEOX1, TPSAB1, LPIN2, WTIP, SMG8, TRIM28, STRADA, DVL1,
LOC730110, ARSB, SPATA32, CIC, PSPN, STK35, APBA1, TRIM41, B4GALNT4, HSF1, XPC, LUZP4, IKZF5, ZNF853, MCM3AP, RBM15B, ZNF731P, BAGE4, SLC14A1, PACSIN3, CHSY1, PPP1R12B, TARM1, MED9, BET1L,
ACSL5, PRDM2, TFE3, SGCZ, SHANK3, KCNC4, CBFA2T3, ZNF730, PACS1, TNKS, NOA1, ZNF8, ZNF862, PCYT1B, BAG6, USP7, CLSTN3, GCKR, SSBP4, IL13, ZNF607, LRRC24, KCNJ2-AS1, TAT, GOLGA2P10,
SOCS7, ACTL7B, OR5M3, CA5BP1, ADGRG3, LMO7DN, LETM2, GATA5, ZNF524, RTP3, LARGE2, NCBP3, STK40, ZNF85, RPL13, ZNF962P, FGF9, UNC13D, ZNF117, FMR1NB, DUSP8, STH, HDAC5, LGALS13, ANKRD13B,
TRIM64B, SHF, NPIPB8, NTN5, SACK1H, GID4, LRP3, LOC200726, PIN1P1, GATD1, KCNQ2, SCGB1D4, HYLS1, B3GAT1, LANCL3, OR9Q2, DGAT2L6, LOC100294033, HR, GP1BB, MICALL1, CYP4F8, SVBP, SPRY4, PDCL3P4,
ALDH16A1, GAL3ST3, CERS4, TPGS1, FBXL9P, IQCN, NPIPB5, PCDHGB2, ACACB, ITLN2, AKR1C6P, ARHGAP19, ZNF141, TMEM132A, IGF1R, CDK19, CCRL2, SREK1IP1, LOC401913, LOC157562, ZNF728, MIF, MEGF8, SYT10, NYX,
HSD17B2, ECSIT, EIF3L, TTC3, ZNF718, GMEB1, DIO2, LIPT1, RPL18, CWC15, TRMT61A, GNAQ, RAB43, GID8, CAPN15, RHPN2P1, GNA11, CMTM2, ZNF737, CSRNP1, AGAP1, MSANTD4, PDPK1, VPS33A, ZSCAN5B,
MEX3D, GOLPH3, RCAN3, OVGP1, TAF4, NPIPB4, LTBP4, CMTM7, METAP1D, SPDYE2B, PXYLP1, TRIAP1, LYNX1, TAF8, ZNF429, HDHD2, RBBP5, RAX, DGKH, CAMK2N1, CMTR2, TPRN, LOC729409, S1PR3, ADAM8,
PRSS54, MAP2K2, SPTA1, ZNF66, ZNF880, C22orf31, MSX2, XRCC1, NOL4L, SCARF1, PTPN23, SCRT2, PCDHB12, MBD6, FIZ1, ARHGEF18, PWWP2B, RIMOC1, ZNF804B, ST7-OT3, OR52B4, MAP3K10, ADAMTS6, SHANK2, TIE1,
BCL2L1, EVC, C1QTNF8, ABCC11, NINL, EEF1A2, HOXC6, DNMT3L, SH3PXD2A, CA5A, CFAP100, LALBA, COL22A1, CSF2RB, LOC100128979, BICD2, SHANK1, CASP12, ZNF100, ZNF665, TTLL11, EXO5, HCG27, CCDC85C, MAZ,
OBSCN, DAZAP1, OR10R2, CENPBD2P, ZBTB4, ZNF592, OR8K5, TTBK1, TENT4A, THNSL1, NTN3, TEAD4, DNASE2B, SARS2, PRX, RSL1D1, ZNF595, KRT79, KAT6A, CHRNG, TRIM3, NSD2, PWAR5, CAB39, ASPNAT,
SMIM10L2B, FBRSL1, TLK2, CHI3L2, MLLT6, VASH1, ZNF782, FARP1, MSX2P1, BCR, ZFX, SBF1, RPL7A, SFTPC, ZNF35, CFP, VNN2, RNF216, GJA9, ZNF208, SETD2, LOC100131510, MTERF4, PTHLH, MAPKBP1,
SUGT1, REPIN1, JARID2, AXIN1, AKT1S1, ETV4, C8orf58, ANKRD27, ZNF56P, MAGEA2, TAPBP, BMS1P20, SMAGP, ZYX, SEMA3G, ZNF681, KRTAP9-3, RPL3P2, ZNF736, SLCO6A1, ZNF710, CASP2, C1QTNF4, MPRIP, SGSM2,
TMEM131L, AAK1, MGC39545, SOX7, RBBP4P1, NOG, FAU, SPRR1A, FOXF2, CSDE1, CARNMT1, WIZ, TSLIG2, GJC2, MAFG, LENG9, MBD3, LOC727916, AIP, VEPH1, ACTR2, ARHGEF28, STK32B, JPH3, CCDC40,
TAF15, LOC407835, LRTM3, AMFR, IPO4, ART5, PABPC4, CACNG5, ZNF787, KIF26B, PML, SLC27A6, PLN, MEX3C, SPATA9, GHDC, BLTP3B, ZNF121, WASL, ZNF124, ADIPOQ, ERI2, SAMD14, EIF3LP3, LOC100133131,
REM2, ZNF676, CTNNBIP1, LOC390282, HOOK3, TIPARP, ELOA, PPP1R14B, SPOPL, SBNO1, PAQR5, FOXA2, SNAI3-AS1, SH2B2, ZNF43, ADAMTS10, KCNQ1DN, LCN8, LRRC14, PHF7, GPATCH11, FGD1, HYOU1, DNMT3A, TUFM,
CXCL6, PDSS1, FAF2, ZNF254, OR8D2, PTGIS, PITX1, ZNF469, SNPH, CRIPTO3, ZNF492, DBNDD1, WWC2-AS2, CNST, FBXW10, IGBP1, MAFB, AGGF1, GATA6, MYBL1, CCL14, LOC653602, NKIRAS2, MTA1, CEP170P1,
RGS5, AKAP5, NLN, CLIC3, BRD3, WDR90, PHF8, SLCO1B1, RPS19, LINC02210, CTAG1B, METTL22, RNF31, GGN, ABCA9, UBASH3B, ST6GALNAC2, LINC00294, ZNF714, ACER2, AFG3L1P, TRAF7, TSPEAR, FRMPD2, HIP1R,
ZNF71, TAS2R46, SPTAN1, SCP2D1-AS1, RASA2, ZKSCAN7, PKN3, ZNF479, C1orf116, SRCIN1, RFLNB, ZDHHC5, SEPTIN12, LEF1-AS1, UBAC1, GLE1, MAD1L1, ALOX12, DDR2, TBC1D13, PEX6, HEYL, KRT83, ALPK2, CUX2,
MGAT3, CHMP4C, ALMS1P1, SLMAP, ARHGAP35, TRIM55, STK24, GABPB1-IT1, SYNM, POLDIP3, ISX, TYSND1, DNAJB6, UCP1, EHMT2, DENND6A, LINC00654, LOC100288893, TTN, RSPRY1, HCN4, SULT1B1, RIPOR2, DCTN2, STK11,
PPP1R16A, HIPK4, SPIRE2, FXYD1, PRDM1, CRH, RPS18, RERGL, KCNJ3, LOC344593, GFOD1, MICALL2, FLJ40712, ATOH8, FAM227B, PGPEP1L, ZNF618, AEN, LEPROTL1, TARDBP, SHARPIN, USP42, IL17D, TRIM22, IL1R2,
FAM167A, EIF3F, LOC645181, ABCA12, NR2E3, RAB7B, PTGIR, CHFR, PRKRIP1, PRPF6, NSUN2, TCAP, LSS, PHB2, DLEU2, ZXDC, MEAF6, ZFTA, LOC100294362, NBPF11, PKD1, CELF3, STON2, DMBT1, NXPH1,
FLT4, KLHL11, LOC392264, PCDH18, GTF2A1, ZNF675, ZNF69, LOC100288570, GRID2, NBPF10, RBFOX2, TMEM250, LOC346329, KCNH2, CDYL2, RPS3, OPN1SW, ZNF366, RPL4, KLK8, PTPN11, FGD5, GGA2, IL18BP, SLC45A3,
RNH1, TMEM88, MOCS1, LINC00205, PARG, LOC389765, TBX2, ATF5, URB1, SMIM10, EEF2, COXFA4L2, DGAT1, LOC100131479, SORCS3, ARL4C, RNF20, CRMA, EIF4B, NUDT6, SRSF6, NBAS, FGR, AGO2, LDLRAD3,
CHST7, ZNF733P, NBPF8, MAX, KCNJ8, LINC00593, GNLY, RPS6KA4, LYG2, SH3RF3, TOP1, NSD3, NLRC3, NOXA1, ADGRE2, ZNF774, PGR, LOC440461, WDR48, POLRMT, CDAN1, HIC2, ARAP1, ALMS1, RFX2,
PKNOX2, RBM27, TTC1, CES2, ZNF761, SOCS4, IDI1, FRS3, ABCB1, TBX18, ZBTB45, C14orf93, GOLGA2P5, FCSK, ARHGEF7, LAMC3, ITIH3, PRKCA, LRRC3, CDK16, TMEM92, POU6F1, ADAMTS7P3, FLT1, ZBTB16,
USH1G, SOX12, FCER1A, FBXL20, ST6GALNAC6, SYMPK, PCDH10, TMC4, NCS1, GPC1, CEMIP2, FOXL1, DDT, PRR22, SEC14L1, LAMA5, ZNF468, SHC2, BEST2, SIGLEC15, NDUFB10, LOC645769, FHIP2A, ZBTB17, FSAF1,
RHNO1, PLCXD1, SLC23A2, CDH15, SH2B3, H2AB1, CERK, MEF2D, ATP8B1, NATD1, ZNF555, ID3, FRAT1, DUSP29, TSC2, SRSF4, LY9, ADD1, ZNF490, KMT2A, MAMDC4, CROCCP3, LOC399815, C1orf159, C10orf62,
LINC00312, IGF1, CTAGE6, GP5, NHEJ1, TMEM120B, S100P, OR6N1, KLRG1, LOC283861, CACTIN, PIDD1, TARS2, PRKG2, BMS1, ZNF41, VSTM2A, RGPD4, CD72, GOSR1, CCDC22, HCG18, FAM223A, POLR3D, FABP1,
LRRC37A17P, TSR1, ACD, NFYA, OR3A1, NMNAT2, SEC16A, CCL27, ABCC9, SRD5A1, SPEG, PCDHGB4, SNX29, SAP18, WNK4, RECQL5, DCP2, SNAI2, TTTY7, SHLD2, RCOR3, NR3C2, ST3GAL4, ZNF813, LHFPL2,
WBP2NL, ARSF, LOC100128361, MAN2B1, RPL6, CNR1, NPAS1, DMRT2, FBXO25, KCTD7, SEMA3B, GDAP1L1, ASTN1, EXOC2, TUBGCP6, ARHGAP6, RBMX2, PHF2, MSGN1, TMED8, SLC49A3, PRMT7, EVL, RIN3, CXCL14,
SFI1, KCNJ2, ELOVL2, GDF2, ZNF626, PGF, FHL5, NETO2, ZEB1, REST, NANP, P3H3, FBL, MSRA, FNDC10, GXYLT2, GIT1, NSMF, SAMD8, IGSF3, AMER2, TCF25, SEMA6B, ATXN2L, CYP3A4,
DYRK1B, PDE8A, UBQLN4, NSRP1, SETD1B, GOLGA6L1, DIS3, RANBP3L, ZMIZ2, EEF1G, CYSLTR1, OVOL1, CAPN8, MRGPRG-AS1, CAMSAP3, LINC01556, ERGIC3, EIF5B, NUDT16, NOM1, LIN54, ZNF641, DYNC1LI2, TOMM22, PAX8,
NCAN, ULK1, NFASC, NYAP2, STK36, LINC00926, SLC15A2, SH3KBP1, PLXNB1, NEURL1B, MSANTD3, GJA4, USP24, RHBDL2, PCF11, EDC3, SPATA31E1, HIGD1B, CACNG6, SSH2, FLVCR2, RFPL3S, ADAM12, LOC100130700, OXSR1,
MGC16142, G0S2, KIF26A, ADGRA2, FAM238C, PGAP6, ZNF445, PDE4DIP, APCS, METTL15, KIF1C, PYM1, NECAB3, ALS2, FRG1, PCDHB6, ZNF503-AS1, WFIKKN2, AKR1A1, PLPPR3, ANKRD16, POLD2, MBOAT2, LOC284242, OBSCN-AS1,
ZNF92, ASH1L, SLC22A12, NCKAP5L, GLYCTK, CD33, SCGB1D1, ITPKA, KCMF1, CTBP1, IMPG2, FOXH1, RETSAT, SLC6A12, SELENOP, KLRD1, MYBBP1A, MYO5A, AMBRA1, MYH3, CPM, IGFBP7, SLC39A14, PUS10, SUPT5H,
NOS2, ABCC13, SEPTIN4, P3H1, ITIH5, ATN1, FZD3, ZRSR2, CASKIN2, GUCY1A2, PITPNM1, CAVIN3, DRD3, CBX5, ANO1, TAS2R50, CSAG4, PXDNL, TRIM32, FLJ16124

Low expression (549):
LILRA4, EXOSC6, GABRP, ZNF577, FCGR2A, WFS1, TNFAIP1, AKR7A2P1, ARHGAP5-AS1, UFL1, STRC, BTBD7, LOC441228, CTNNA3, TESK2, BSPRY, C11orf21, MORC1, CTSS, CFAP20DC, OR7G2, LRRK1, RAB23, NT5DC1, LILRB2,
TMEM154, CTSE, MEIG1, TM2D1, TUBGCP5, LRRC15, SGK3, PRDM11, C8A, OR2AG2, LRCOL1, CYGB, SLC37A2, PNPLA4, TDRD9, KICS2, OR1D2, SLC47A1, NLRC4, TAF1B, LCN6, NRAS, SAA1, LRRC38, ATP6V1C1,
SLCO1B7, KRTAP10-5, ADAMDEC1, HLA-DMA, MYF6, GPR15, CCL3L1, HOXC4, EXOC3L2, CACNA1F, PLB1, FAM182A, HDDC3, OR8S1, PNPLA5, PKD1P1, TMEM182, MAPK8IP3, TDRD10, CAMKMT, ACP5, AOX1, CATSPER2, WNT16, RGR,
NAPSA, SRPRA, KDM4C, OR2T2, MORN5, ASIP, SDHAF4, CYP2D7, P2RX6, BAG2, OR8H2, AKR1E2, FAM20B, LOC100130093, CLEC18B, ANKRD40, APOA4, CIMAP1D, SLC25A32, TSACC, LOC100270746, C22orf23, CFAP157, OR10A5, PHTF2,
SLFN14, LRRC23, CNOT11, STX11, AIFM2, LOC100128816, MRPL35, CFAP206, COL24A1, IPO11, LPCAT3, LOC727930, PRKN, TBC1D17, CDC23, COL17A1, BTD, ALDH3A1, UBD, TTC31, CMYA5, CTSO, SLC2A3, COX17, MAP1LC3C,
FAM3B, TCIRG1, PCDHB17P, CCL18, OR2H2, NPSR1, RPL13AP17, CMPK2, OR4F3, LOC729887, DPH3P1, GOPC, CNTNAP3P2, RASAL1, GRHL2, AREL1, MRO, SCO1, TCL6, TMEM232, ESYT3, CELA3A, SYP, LMAN1L, LINC00671,
AMY2A, CCL3, NADK2, PTGR1, CCT6B, FBXO16, FLVCR1-DT, MTO1, ATP9B, HMGB4, NLRP1, GJD3, NBPF4, CXCR1, GVINP1, SLC60A2, PTRH1, MYEOV, CCL21, BNC1, ABCA7, FERD3L, UTP14C, NEK10, FUT6,
SYTL1, SUSD5, SLC22A13, RGPD4-DT, PCYOX1L, LINC00334, PAH, HSPA9, MYRF, TNMD, ESPNL, SPTLC3, GK5, GPR35, JPH2, POLR3G, IL12RB2, MAS1L, BEST3, RPEL1, NHLRC1, IL6, SPICE1, TNK1, PHEX,
MBD4, TMEM67, GTF2H3, OR6X1, LAIR2, TM6SF1, CRIP3, SLC6A20, IRF1, RHPN2, SYNGR4, DNAI7, TMEM185B, FAM3D, LSP1, CAMKK1, CTAGE10P, CD69, URB1-DT, REG4, IRF6, NRROS, STK32A, KRTAP3-1, PLD4,
S1PR3, CD164L2, VMP1, IMPA1, SPANXA2-OT1, GHSR, ATP8B4, ACOT12, CLDN23, REG1A, TBC1D28, PROKR2, AMY1B, SLC4A8, ASGR2, STXBP3, IL36R, TBC1D3P5, DIXDC1, ZNF18, TSPYL5, ESRP2, RPS6KA1, MAN1B1, TACR1,
ESR1, MTFMT, IGSF22, ANHX, ADRB3, IL21R, LSMEM1, ZNF876P, GUSBP5, P4HA2, MAGEB2, MYO7A, MDS2, RLN3, CEBPG, F9, BMX, PMS2P10, LOC729603, LOC100127886, MSH3, OR14I1, KGD4, TPTE2P3, ZBBX,
SPRY3, ZNF252P, OLFML1, XPA, RPE, LCE2B, POU5F1, PTER, ZNF385A, ZNF471, DMD, HDGFL1, RNF215, MRGPRX1, PTPRU, ADAT2, TASP1, CYP2D6, ZSCAN5A, NUDT7, DSC1, MEST, CALM2, SULT1C2, KLHDC7B,
IFITM10, COLQ, TMCO4, ZNF385B, UNC5C, S100A7, TAS2R19, NAPSB, TIGAR, MPV17L, OR2T8, LVRN, GAPDH, PTGFRN, KRT4, TMEM236, APRG1, NUDT13, NOLC1, FGL2, TSKS, EGR3, TINAGL1, LOC100287015, CATSPER4,
SMR3A, DEFB119, CTAGE1, OR7E5P, ACOT11, MYL9, CUBN, NDUFAF1, PALM3, AGMAT, ATP4B, PIEZO2, CFAP53, CLEC7A, ASCL4, SCIMP, ZNF391, S100A14, KLRB1, LOC646626, DIP2A, ARRDC2, MFSD6L, SEC22B, LIPN,
LMAN1, FBXO3, LOC100287728, PEX7, PPP1R36, LINC00261, RHBDL1, PGAM1P5, LOC100132304, LOC727820, TEX264, CACNA2D4, TAS2R30, PIGP, P2RY11, LOC100289143, LRAT, PRDM7, HSPBAP1, CCL4, SERPINI2, KRT6C, ALLC, PRSS47P, NEB,
HSPC081, GUCY2C, TTLL9, CPTP, TMEM140, PRSS30P, LOC646050, SMYD3, RTP4, RIC1, TYW5, P4HA3, SERPINA4, STX17, RHO, TMEM87B, CD27-AS1, SMARCA1, BMPER, CD180, IQCC, SLC36A2, TBXAS1, SYNJ1, FN3K,
ATF7IP2, TRPC1, DNAJC19, NUDT15, PRR23B, PROX2, PPP1R27, RHOXF1, SNTB1, UQCC5, KCNK13, MYL12A, RALB, OR2T33, CNKSR1, LOC389831, MAG, ACBD3, TRIM51EP, RETNLB, GHITM, LAMP3, TRPC7, TNFRSF18, LGR6,
LINC01126, MOB2, CFHR4, LOC100128843, XCR1, CTSB, TMEM176B, CHRDL2, SPMIP4, PEX11G, HMBS, CLDN9, LTN1, PTH2, RUNX2, NRG1, PAFAH1B1, SPDYE3, AQP8, RPGRIP1L, GPR50, DNAJC24, MYADM, SPATA18, SLFN12,
TTC23L, DDX27, DNAJC22, MRPL17, POTEA, DNAJC25, LOC284441, ABCG8, GPR78, GLYR1, GCNT1, FNBP4, OR2W3, FOXC2, TNFSF15, OR2Z1, ACSBG2, ARSA, VWCE, NIPSNAP3A, EID3, OR2L8, TMEM38B, RBM19, OSTN,
MEIOC, ARMC12, VMAC, TUBA4B, OR5A2, REG3G, KLK6, KIF9, LINC00954, LOC284825, SLC39A2, HYMAI, PITX2, SOD3, USP53, MLIP, NBN, PARN, NPHS1, TMPRSS7, AEBP2, FAM220A, ZP2, CASP3, KRTAP10-11,
PSME4, KLK9, RUNX1-IT1, LINC00852, FAM167A-AS1, LOC284837, KCNK9, CASR, GPR65, ACP2, DPH3, ZNF83, CHUK, SP7, C4BPB, FNDC3A, TMEM253, SLC22A20P, CHCHD5, PCSK7, STGC3, OSCP1, TAAR6, LARS1, ZSCAN30,
VIT, RPS6KA3, KCNH4, DNAJC11, KRTAP10-2, GUCY2F, CLDN16, ALCAM, CXCL17, CNDP2, TM6SF2, BCO2, KLHDC1, RASSF9, FAM153A, DUOX2, GNA15, KRTAP25-1, LDHC, SPRR4, SLC25A36, LGALS9, PIGK, MAPK13

Gene set: MZ in caudal cingulate cortex
